Disease: RFVT2-related riboflavin transporter deficiency
Species: Homo sapiens
Database: Orphanet rare diseases and associated genes
Identifier: ORPHA:572543
Parent terms: is a Riboflavin transporter deficiency; is a Hereditary ataxia

Associated genes (1):
- SLC52A2 (solute carrier family 52 member 2): disease-causing germline mutation(s), PMID:26973221 PMID:30793323
